# pancreas development

Organism: Xenopus laevis
Source: Gene Ontology annotations
Aspect: biological process
Evidence codes: IEA electronic annotation; IEP expression pattern; IMP mutant phenotype

The process whose specific outcome is the progression of the pancreas over time, from its formation to the mature structure. The pancreas is an endoderm derived structure that produces precursors of digestive enzymes and blood glucose regulating hormones.

Genes annotated directly (2):
- ern1.L (endoplasmic reticulum to nucleus signaling 1 L homeolog): acts upstream of or within, IEP (part of embryonic digestive tract morphogenesis) PMID:24683410; IMP (part of embryonic digestive tract morphogenesis) PMID:24683410 | involved in, IEP (part of embryonic digestive tract morphogenesis) PMID:24683410; IMP (part of embryonic digestive tract morphogenesis) PMID:24683410
- xbp1.L (X-box binding protein 1 L homeolog): acts upstream of or within, IMP PMID:24683410

Genes annotated directly: acts upstream of or within, IEA (5):
prox1.L, hnf1a.L, hnf1b.L, hnf1a.S, hnf1b.S

Further genes annotated to more specific terms (9):
- insm1.L (insulinoma associated 1 L homeolog)
- pax6.L (paired box 6 L homeolog)
- ptf1a.L (pancreas associated transcription factor 1a L homeolog)
- pdx1.L (pancreatic and duodenal homeobox 1 L homeolog)
- hoxb3.S (homeobox B3 S homeolog)
- pax6.S (paired box 6 S homeolog)
- pdx1.S (pancreatic and duodenal homeobox 1 S homeolog)
- sfrp5.L (secreted frizzled-related protein 5 L homeolog)
- rfx6.L (regulatory factor X6 L homeolog)

Identifier: GO:0031016
Parent terms: is a animal organ development
Child terms with annotated genes: exocrine pancreas development (1); endocrine pancreas development (8); pancreas morphogenesis (1)
